# HSF5 (heat shock transcription factor 5)

Organism: Homo sapiens
Source: ChEA3, GTEx co-expression library
Content: the 300 genes whose expression follows the factor's most closely across GTEx samples

Co-expressed genes (300):
ZPBP, AGBL5, BRDT, ZPBP2, KDM4D, PABPC3, MAEL, HDGFL1, ADAM30, NUP210L, TKTL2, SLC9B1, SPATA22, CCDC62, CCDC158, SHCBP1L, PAPOLB, SLCO6A1, SPDYA, LDHC, RBMXL2, PHF7, CATSPERT, WDR87, TPD52L3,
ADAM2, TMEM225B, ACRBP, MROH2B, SPATA16, ANKRD7, SOX30, TBL2, LCA5L, BOLL, ADAM32, DEUP1, CFAP206, IQUB, PPP3R2, DDX4, LINC01206, GK2, C1orf94, KRT18P55, FAM186B, LINC02901, TMPRSS12, CCDC87, SPATA4,
ADAM18, PRPS1L1, CCDC42, ACR, ROPN1, LRRIQ3, PPM1G, ADAD1, RNF32, TTC29, SPACA1, CATSPERE, DNAAF8, TERB2, PDHA2, ZFAND4, REXO5, PFN4, GTSF1, MARCHF11, LINC00837, HORMAD2, PPP1R2B, SPINK2, YBX2,
ADAM29, RPL10L, CCDC83, CCT6B, CCDC110, CHCT1, LEF1-AS1, DRC10, PIH1D2, DNAH8, AKAP3, SLC6A16, BOD1L2, ACRV1, CCDC136, ERICH6, ODF2, SPATA17, ROPN1B, CT62, POM121L2, C9orf43, MCHR2-AS1, GKAP1, ROPN1L,
KRABD1, SPESP1, HSF2BP, CALR3, RNF113B, CCER1, EFCAB6, SLC25A31, EFCAB5, SPATA31G1, TCP11, PRKACG, MORC2-AS1, TTC21A, RSPH6A, DDX20, REC114, LRWD1, RPGRIP1, CMTM2, PRSS54, TSGA10, CFAP184, BTG4, KLHL10,
TSACC, SPATA31F1, SEPTIN12, EID3, TSBP1, TESMIN, EXD1, DSCR8, IL13, COIL, TTLL5, C11orf65, USP29, C1orf56, DDI1, MGAT4D, SPA17, PIWIL1, DNAJC5G, CATSPERD, MARCHF10, FKBP6, AXDND1, SAYSD1, DRC5,
DYDC1, LINC01304, LINC01815, DMRTB1, SSMEM1, DYNLRB2, MYADML, COX8C, KIF4B, PGK2, CABYR, LINC00879, FAM170A, NT5C1B, SUN3, GLB1L, RBM46, MIR663AHG, KIF2B, LINC00301, ZC3H11D, C16orf95, MEIOC, TULP2, DRC7,
ZC2HC1C, TCP10L, LRRC36, AURKC, RAB11FIP5, UBE2L5, ODAD4, TCAM1P, CAGE1, CFAP53, TUBA3C, TTLL13, SYCE3, FAM217A, SAMD15, EQTN, FTMT, C5orf47, FNDC11, C16orf96, TERB1, RNF17, SAXO1, IHO1, TEX55,
RNF148, CCIN, CATSPERZ, CCDC89, ZMYND10, CATSPERG, SLC25A3P1, PSMA8, SPMIP4, CUL3, RIBC2, ACTRT3, LYZL2, RGS22, DAB1-AS1, TEKT3, CETN1, C4orf17, FAM228A, LINC00905, RPL39L, ABHD1, RGSL1, IZUMO4, NUTM1,
SPATA33, FAM225A, TEX30, SPACA7, UBE2U, GGN, HORMAD1, CCDC157, WDR62, ERICH2, TBATA, CFAP210, IGSF11-AS1, KCNU1, CAPN11, MOV10L1, LINC01191, FBXO24, C1orf167, STK31, LYZL1, ZNF541, NUP155, TMCO2, LRRC27,
SPATS1, CDKN3, PCSK4, IFT122, KCTD19, MRGBP, PDZD9, CFAP97D1, RUVBL2, PHACTR2-AS1, FAM221B, POU5F2, GAPDHS, TEX56P, KIF9, LINC00567, F11-AS1, ACTL7B, GARIN1B, ZNRF4, LYZL4, COX7B2, TSGA13, SMG7-AS1, CCDC185,
UBQLN3, SPACA4, MYCBPAP, LDHAL6B, TMCO5A, BIRC8, SPATA8, PLCZ1, CASC16, RNF126P1, SRRM2-AS1, TRIM36, CCDC169, LINC01016, C2orf42, C16orf90, ZC3H14, LRRC18, ASB17, CCDC116, ADAD2, LINC02475, GJA8, SYNGR4, TEX35
